Organism: Homo sapiens
Source: Enrichr library HuBMAP ASCTplusB augmented 2022
Set type: marker genes of a cell type
Resource: https://hubmapconsortium.github.io/ccf-asct-reporter/

Genes (102):
- A2ML1 (alpha-2-macroglobulin like 1)
- ABAT (4-aminobutyrate aminotransferase)
- ACSBG1 (acyl-CoA synthetase bubblegum family member 1)
- ADRA1A (adrenoceptor alpha 1A)
- AGBL4 (AGBL carboxypeptidase 4)
- AIRE (autoimmune regulator)
- ALDH1L1 (aldehyde dehydrogenase 1 family member L1)
- ALDH8A1 (aldehyde dehydrogenase 8 family member A1)
- ANKRD19P (ankyrin repeat domain 19, pseudogene)
- APCDD1 (APC down-regulated 1)
- ART3 (ADP-ribosyltransferase 3 (inactive))
- ASPA (aspartoacylase)
- BCO2 (beta-carotene oxygenase 2)
- BTNL9 (butyrophilin like 9)
- CACNB2 (calcium voltage-gated channel auxiliary subunit beta 2)
- CATSPER2 (cation channel sperm associated 2)
- CFAP221 (cilia and flagella associated protein 221)
- CFAP74 (cilia and flagella associated protein 74)
- CYP46A1 (cytochrome P450 family 46 subfamily A member 1)
- CYP4F11 (cytochrome P450 family 4 subfamily F member 11)
- CYSLTR2 (cysteinyl leukotriene receptor 2)
- DIPK2B (divergent protein kinase domain 2B)
- DNAAF1 (dynein axonemal assembly factor 1)
- EDNRB (endothelin receptor type B)
- EMCN (endomucin)
- ENPP6 (ectonucleotide pyrophosphatase/phosphodiesterase 6)
- ESYT3 (extended synaptotagmin 3)
- FADS6 (fatty acid desaturase 6)
- FAM153B (family with sequence similarity 153 member B)
- FAM153CP (family with sequence similarity 153 member C, pseudogene)
- FBXO40 (F-box protein 40)
- FLT1 (fms related receptor tyrosine kinase 1)
- GLB1L3 (galactosidase beta 1 like 3)
- GPM6B (glycoprotein M6B)
- GPR83 (G protein-coupled receptor 83)
- GSTO2 (glutathione S-transferase omega 2)
- HTR3B (5-hydroxytryptamine receptor 3B)
- ID4 (inhibitor of DNA binding 4)
- IGFL4 (IGF like family member 4)
- KBTBD12 (kelch repeat and BTB domain containing 12)
- KCNB1 (potassium voltage-gated channel subfamily B member 1)
- KIF6 (kinesin family member 6)
- LASP1NB (LASP1 neighbor)
- LIX1 (limb and CNS expressed 1)
- LRRC2 (leucine rich repeat containing 2)
- LYPD5 (LY6/PLAUR domain containing 5)
- MAS1 (MAS1 proto-oncogene, G protein-coupled receptor)
- MCF2L2 (MCF.2 cell line derived transforming sequence-like 2)
- MEGF10 (multiple EGF like domains 10)
- METTL21EP (methyltransferase like 21E, pseudogene)
- MLC1 (modulator of VRAC current 1)
- MRO (maestro)
- MYCBPAP (MYCBP associated protein)
- MYH7B (myosin heavy chain 7B)
- N4BP2L1 (NEDD4 binding protein 2 like 1)
- NKAIN4 (sodium/potassium transporting ATPase interacting 4)
- NLGN3 (neuroligin 3)
- NLRC3 (NLR family CARD domain containing 3)
- NOS1 (nitric oxide synthase 1)
- NPAS3 (neuronal PAS domain protein 3)
- NWD1 (NACHT and WD repeat domain containing 1)
- PDCD6IPP2 (PDCD6IP pseudogene 2)
- PDZD2 (PDZ domain containing 2)
- PLA2G4C (phospholipase A2 group IVC)
- PLIN5 (perilipin 5)
- PNPLA5 (patatin like domain 5, triacylglycerol lipase)
- PRKN (parkin RBR E3 ubiquitin protein ligase)
- PTPRZ1 (protein tyrosine phosphatase receptor type Z1)
- RASAL1 (RAS protein activator like 1)
- RASSF2 (Ras association domain family member 2)
- REPS2 (RALBP1 associated Eps domain containing 2)
- RERG (RAS like estrogen regulated growth inhibitor)
- RGR (retinal G protein coupled receptor)
- RP11-586D19.1
- RPS6KA5 (ribosomal protein S6 kinase A5)
- RUFY3 (RUN and FYVE domain containing 3)
- SDS (serine dehydratase)
- SEC14L6 (SEC14 like lipid binding 6)
- SEMA6A (semaphorin 6A)
- SIDT1 (SID1 transmembrane family member 1)
- SLAIN1 (SLAIN family member 1)
- SLC13A5 (solute carrier family 13 member 5)
- SLC14A1 (solute carrier family 14 member 1 (Kidd blood group))
- SLC1A3 (solute carrier family 1 member 3)
- SLC24A4 (solute carrier family 24 member 4)
- SLC26A8 (solute carrier family 26 member 8)
- SLC52A3 (solute carrier family 52 member 3)
- SLC6A12 (solute carrier family 6 member 12)
- SPON1 (spondin 1)
- SRARP (steroid receptor associated and regulated protein)
- SSTR2 (somatostatin receptor 2)
- ST6GALNAC1 (ST6 N-acetylgalactosaminide alpha-2,6-sialyltransferase 1)
- TPD52L1 (TPD52 like 1)
- TRIL (TLR4 interactor with leucine rich repeats)
- TRPM6 (transient receptor potential cation channel subfamily M member 6)
- TRPV3 (transient receptor potential cation channel subfamily V member 3)
- UPP2 (uridine phosphorylase 2)
- USHBP1 (USH1 protein network component harmonin binding protein 1)
- WFDC1 (WAP four-disulfide core domain 1)
- ZFR2 (zinc finger RNA binding protein 2)
- ZNF366 (zinc finger protein 366)
- ZNF835 (zinc finger protein 835)

Gene set: Exc L3-5 FEZF2 LINC01107 - Brain
